Abnormal coordination
Homo sapiens, Enrichr library DisGeNET

Set type: genes associated with a disease
Resource: https://www.disgenet.org

Genes (39):
GRID2, UROC1, NOP56, ELN, GABRA1, MTHFR, MAP2K5, CACNA1A, PRNP, ATXN8, CHD6, NPC1, EGR3, ELP1, EEF2, TGM6, CP, MLXIPL, MTFMT, LMBRD1, ATXN8OS, ANK2, TCF4, CACNB4, ABCB7,
TTC19, CACNA2D2, PMPCA, HCN1, CST3, ABCD1, GABRA4, SPTBN2, SLC2A1, GLUD2, SCN8A, ATXN10, ATP7A, ARCN1
